# INHA Gene Mutations in Granulosa Cell Proliferation

Organism: Homo sapiens
Source: Enrichr library Elsevier Pathway Collection
Set type: genes taking part in a curated pathway
Resource: http://www.transgene.ru/disease-pathways/

Genes (10):
- SMAD4 (SMAD family member 4)
- INHBB (inhibin subunit beta B)
- SMAD2 (SMAD family member 2)
- ACVR2B (activin A receptor type 2B)
- INHBA (inhibin subunit beta A)
- ACVR1B (activin A receptor type 1B)
- CCND2 (cyclin D2)
- INHA (inhibin subunit alpha)
- ACVR2A (activin A receptor type 2A)
- SMAD3 (SMAD family member 3)
